Set: c4-dicarboxylate transport
Species: Homo sapiens
Database: Harmonizome dataset GO Biological Process Annotations
Description: The directed movement of a C4-dicarboxylate into, out of or within a cell, or between cells, by means of some agent such as a transporter or pore. A C4-dicarboxylate is the anion of a dicarboxylic acid that contains four carbon atoms. (Gene Ontology, GO_0015740)
Link: http://amigo.geneontology.org/amigo/term/GO:0015740
Set type: biological process
Association: gene-biological process associations from curated gene annotations
Measurement: association by literature curation

Genes (8):
- SLC13A5 (solute carrier family 13 member 5)
- SLC1A1 (solute carrier family 1 member 1)
- SLC1A2 (solute carrier family 1 member 2)
- SLC1A3 (solute carrier family 1 member 3)
- SLC1A6 (solute carrier family 1 member 6)
- SLC25A12 (solute carrier family 25 member 12)
- SLC25A13 (solute carrier family 25 member 13)
- SLC38A7 (solute carrier family 38 member 7)
